Set: A2G (HMDB00212)
Species: Homo sapiens
Database: Enrichr library HMDB Metabolites
Set type: enzymes and proteins linked to a metabolite
Resource: http://www.hmdb.ca/downloads

Genes (12):
- B3GALNT1 (beta-1,3-N-acetylgalactosaminyltransferase 1 (Globoside blood group))
- B3GNT7 (UDP-GlcNAc:betaGal beta-1,3-N-acetylglucosaminyltransferase 7)
- B4GALNT2 (beta-1,4-N-acetyl-galactosaminyltransferase 2 (SID blood group))
- B4GALNT3 (beta-1,4-N-acetyl-galactosaminyltransferase 3)
- B4GALNT4 (beta-1,4-N-acetyl-galactosaminyltransferase 4)
- C1GALT1 (core 1 synthase, glycoprotein-N-acetylgalactosamine 3-beta-galactosyltransferase 1)
- GALK2 (galactokinase 2)
- GALNS (galactosamine (N-acetyl)-6-sulfatase)
- HYAL1 (hyaluronidase 1)
- HYAL2 (hyaluronidase 2)
- SLC35D1 (solute carrier family 35 member D1)
- SPAM1 (sperm adhesion molecule 1)
